Relations of Homo sapiens NCKIPSD in curated interaction databases, through Pathway Commons

NCKIPSD interacts with ABI2 (IntAct/BioGRID) [PMID 32296183]; ABL1 (IntAct) [PMID 17474147]; ACTB (IntAct/BioGRID) [PMID 26496610]; ACTG1 (BioGRID) [PMID 35271311]; ACTR2 (BioGRID) [PMID 35271311]; ACTR3 (IntAct) [PMID 16253999]; ACTR3B (BioGRID) [PMID 33961781]; AKT1 (BioGRID) [PMID 34941261]; ANLN (BioGRID) [PMID 31586073]; ARHGEF6 (IntAct/BioGRID) [PMID 28514442, 33961781]; ARHGEF7 (IntAct/BioGRID/HPRD) [PMID 14559906, 28514442, 33961781]; ARMC8 (IntAct/BioGRID) [PMID 28514442]; ATP5F1A (BioGRID) [PMID 35831314]; BAIAP2 (IntAct/BioGRID/HPRD) [PMID 16189514, 19460367, 28514442, 33961781]; BASP1 (BioGRID) [PMID 35831314]; CANX (BioGRID) [PMID 35831314]; CAPZA2 (IntAct/BioGRID) [PMID 26496610]; CCDC187 (BioGRID) [PMID 32296183]; CEP43 (IntAct/BioGRID) [PMID 26496610]; CFTR (IntAct) [PMID 36012204]; CIT (BioGRID) [PMID 31586073]; CNTROB (IntAct/BioGRID) [PMID 26638075]; COPS2 (BioGRID) [PMID 35831314]; COPS3 (IntAct/BioGRID) [PMID 35016035, 35831314]; COPS4 (BioGRID) [PMID 35831314].
NCKIPSD interacts with COPS5 (IntAct/BioGRID) [PMID 18850735, 35831314]; COPS6 (BioGRID) [PMID 35831314]; COPS7A (BioGRID) [PMID 35831314]; COPS7B (BioGRID) [PMID 35831314]; COPS8 (BioGRID) [PMID 35831314]; CPNE2 (IntAct/BioGRID) [PMID 32296183]; CRK (BioGRID) [PMID 19380743]; CSNK1A1 (IntAct/BioGRID) [PMID 28514442, 33961781]; CSNK2A2 (IntAct/BioGRID) [PMID 26496610]; CTBP1 (IntAct) [PMID 31041561]; CTTN (BioGRID) [PMID 35271311]; CYSLTR2 (IntAct/BioGRID) [PMID 28298427]; DACH1 (IntAct/BioGRID) [PMID 28514442, 33961781]; DAPK1 (IntAct/BioGRID) [PMID 32707033]; DCAF1 (BioGRID) [PMID 35831314]; DCAF7 (IntAct) [PMID 35016035]; DDX20 (IntAct) [PMID 35016035]; DIAPH2 (HPRD) [PMID 11509578]; DIAPH3 (BioGRID) [PMID 11509578]; DLG4 (HPRD) [PMID 16990791]; DMRTB1 (BioGRID/HPRD) [PMID 16189514]; DOCK7 (BioGRID) [PMID 35831314]; DST (BioGRID) [PMID 33961781]; DYNLL1 (BioGRID) [PMID 35831314]; ENKD1 (IntAct/BioGRID) [PMID 32296183].
NCKIPSD interacts with EPB41L2 (BioGRID) [PMID 35831314]; EPS15L1 (IntAct/BioGRID) [PMID 28514442, 33961781]; ESR2 (BioGRID) [PMID 29509190]; FASLG (IntAct/BioGRID) [PMID 19807924]; FBXO28 (IntAct/BioGRID) [PMID 28514442, 33961781]; FCHSD1 (IntAct/BioGRID) [PMID 28514442, 33961781]; FYN (IntAct) [PMID 17474147, 25416956]; GAS7 (IntAct/BioGRID) [PMID 28514442, 32296183, 33961781]; GEMIN2 (IntAct/BioGRID) [PMID 28514442, 33961781, 35016035]; GEMIN4 (IntAct) [PMID 35016035]; GEMIN5 (IntAct) [PMID 35016035]; GEMIN6 (IntAct/BioGRID) [PMID 28514442, 33961781, 35016035]; GEMIN7 (IntAct) [PMID 35016035]; GEMIN8 (IntAct/BioGRID) [PMID 28514442, 33961781, 35016035]; GIT1 (IntAct/BioGRID) [PMID 28514442, 33961781]; GIT2 (IntAct/BioGRID) [PMID 28514442, 33961781]; GPS1 (BioGRID) [PMID 35831314]; GRB2 (IntAct/BioGRID/HPRD) [PMID 11157975, 11509578, 19380743, 28514442, 35016035, 35831314]; GSN (BioGRID) [PMID 33961781]; HDAC2 (BioGRID) [PMID 30737378]; HNRNPH1 (BioGRID) [PMID 26760575]; HSP90AB1 (BioGRID) [PMID 35831314]; HSPA1L (BioGRID) [PMID 35831314]; HSPA5 (BioGRID) [PMID 35831314]; HSPA6 (BioGRID) [PMID 35831314].
NCKIPSD interacts with HSPB1 (IntAct/BioGRID) [PMID 25277244]; IMMT (IntAct) [PMID 35016035]; IQGAP1 (IntAct/BioGRID) [PMID 26496610]; ITGB1 (HPRD) [PMID 14559906]; ITSN1 (IntAct/BioGRID) [PMID 28514442, 33961781]; ITSN2 (IntAct/BioGRID) [PMID 28514442, 33961781]; JCAD (IntAct) [PMID 35016035]; JUN (IntAct/BioGRID) [PMID 28514442]; KHDRBS1 (BioGRID) [PMID 22745667]; KIF14 (BioGRID) [PMID 31586073]; LGALS4 (IntAct/BioGRID) [PMID 32296183]; LRIF1 (IntAct/BioGRID) [PMID 26496610]; MAPK3 (HPRD) [PMID 14559906]; MED25 (IntAct/BioGRID) [PMID 32296183]; MYH9 (BioGRID) [PMID 35831314]; NCK1 (IntAct/BioGRID/HPRD) [PMID 11278500, 28514442, 33961781]; NCK2 (IntAct/BioGRID/HPRD) [PMID 16189514, 28514442, 32296183, 33961781]; PACSIN2 (IntAct) [PMID 35016035]; PALLD (IntAct/BioGRID) [PMID 17537434, 28514442, 33961781]; PDCD2L (IntAct/BioGRID) [PMID 28514442, 33961781]; PIN1 (IntAct/BioGRID) [PMID 32296183]; PKP2 (IntAct/BioGRID) [PMID 32296183]; PLCG1 (IntAct/BioGRID) [PMID 28514442, 33961781, 35831314]; POLR3C (IntAct/BioGRID) [PMID 32296183]; PRNP (BioGRID) [PMID 36543142].
NCKIPSD interacts with PRPF3 (BioGRID) [PMID 35831314]; PRPF31 (IntAct/BioGRID) [PMID 32296183]; PSMD9 (IntAct/BioGRID) [PMID 25416956, 31515488]; PSORS1C2 (IntAct/BioGRID) [PMID 32296183]; RAB11FIP5 (IntAct/BioGRID) [PMID 28514442, 33961781]; RAC1 (IntAct) [PMID 19460367]; RARS1 (BioGRID) [PMID 35831314]; RBM15 (IntAct/BioGRID) [PMID 28514442, 33961781]; RBM15B (IntAct/BioGRID) [PMID 28514442, 33961781]; RBM22 (IntAct/BioGRID) [PMID 32296183]; RBP7 (IntAct/BioGRID) [PMID 32296183]; RC3H2 (IntAct) [PMID 35016035]; RXFP3 (IntAct/BioGRID) [PMID 28298427]; SHANK3 (IntAct/BioGRID) [PMID 21653829]; SMC6 (IntAct/BioGRID) [PMID 26496610]; SMN1 (IntAct) [PMID 35016035]; SMN2 (IntAct) [PMID 35016035]; SNRPC (IntAct/BioGRID) [PMID 32296183]; SNX1 (IntAct) [PMID 35016035]; SNX33 (IntAct/BioGRID) [PMID 28514442, 33961781]; SORBS3 (IntAct/BioGRID) [PMID 25416956]; STAC (IntAct/BioGRID) [PMID 18654987, 32296183]; TRIM67 (BioGRID) [PMID 36215168]; TSEN54 (IntAct/BioGRID) [PMID 32296183]; USP54 (IntAct) [PMID 35016035].
NCKIPSD interacts with USP9Y (IntAct/BioGRID) [PMID 28514442, 33961781]; VEZF1 (IntAct/BioGRID) [PMID 32296183]; WAS (HPRD) [PMID 14559906]; WASL (HPRD) [PMID 11157975]; WDR6 (BioGRID) [PMID 35831314]; XPO1 (BioGRID) [PMID 26673895]; YWHAB (IntAct/BioGRID) [PMID 24255178]; YWHAE (BioGRID) [PMID 33961781, 35271311]; YWHAG (IntAct/BioGRID/HPRD) [PMID 15324660, 17353931, 33961781, 36931259]; YWHAH (IntAct/BioGRID) [PMID 36931259]; YWHAQ (IntAct/BioGRID) [PMID 36931259]; YWHAZ (IntAct/BioGRID) [PMID 35271311, 36931259]; ZBTB47 (IntAct/BioGRID) [PMID 32296183]; ZC2HC1C (IntAct/BioGRID) [PMID 32296183]; ZFYVE9 (IntAct/BioGRID) [PMID 28514442, 33961781].